GO Biological Process Annotations 2015
Organism: Homo sapiens
Source: Harmonizome

response to interleukin-11: CITED1
  Any process that results in a change in state or activity of a cell or an organism (in terms of movement, secretion, enzyme production, gene expression, etc.) as a result of an interleukin-11 stimulus. (Gene Ontology, GO_0071105)
regulation of carbohydrate utilization: MTOR
  Any process that modulates the frequency, rate or extent of carbohydrate utilization. (Gene Ontology, GO_0043610)
engulfment of apoptotic cell: RAC1, THBS1, XKR8
  The removal of the apoptotic cell by phagocytosis, by a neighboring cell or by a phagocyte. (Gene Ontology, GO_0043652)
mda-5 signaling pathway: IRF3, IRF7
  Any series of molecular signals generated as a consequence of the cytoplasmic pattern recognition receptor (PRR) MDA-5 (also known as IFIH1) binding to viral RNA. MDA-5 detects RNA synthesized during active viral replication and triggers a signaling pathway to protect the host against viral infection, for example by inducing the expression of antiviral cytokines. (Gene Ontology, GO_0039530)
glandular epithelial cell maturation: GPAT4, NKX6-1, RFX3
  The developmental process, independent of morphogenetic (shape) change, that is required for a glandular epithelial cell to attain its fully functional state. A glandular epithelial cell is a columnar/cuboidal epithelial cell is a cell found in a two dimensional sheet with a free surface exposed to the lumen of a gland. (Gene Ontology, GO_0002071)
sperm displacement: EDDM3A
  The physical displacement of sperm stored from previous mating encounters. (Gene Ontology, GO_0007321)
intracellular distribution of mitochondria: BHLHA15, CLUH, LRRK2, SYNJ2BP
  Any process that establishes the spatial arrangement of mitochondria within the cell. (Gene Ontology, GO_0048312)
axonemal microtubule depolymerization: KIF19
  The removal of tubulin heterodimers from one or both ends of an axonemal microtubule. An axonemal microtubule is a microtubule in the axoneme of a cilium or flagellum; an axoneme contains nine modified doublet microtubules surrounding a pair of single microtubules. (Gene Ontology, GO_0060404)
regulation of amniotic stem cell differentiation: REST
  Any process that modulates the frequency, rate or extent of amniotic stem cell differentiation. (Gene Ontology, GO_2000797)
methionyl-trna aminoacylation: AIMP1, LARS1, MARS1, MARS2
  The process of coupling methionine to methionyl-tRNA, catalyzed by methionyl-tRNA synthetase. In tRNA aminoacylation, the amino acid is first activated by linkage to AMP and then transferred to either the 2'- or the 3'-hydroxyl group of the 3'-adenosine residue of the tRNA. (Gene Ontology, GO_0006431)
response to magnetism: ASCL1, SOD2, TJP1
  Any process that results in a change in state or activity of a cell or an organism (in terms of movement, secretion, enzyme production, gene expression, etc.) as a result of a magnetic stimulus. (Gene Ontology, GO_0071000)
l-glutamate import into cell: CLN8, KCNJ10
  The directed movement of L-glutamate from outside of a cell into the cytoplasmic compartment. This may occur via transport across the plasma membrane or via endocytosis. (Gene Ontology, GO_1990123)
regulation of l-glutamate import: PER2
  Any process that modulates the frequency, rate or extent of L-glutamate import. (Gene Ontology, GO_1900920)
ductus arteriosus closure: FOXF1, HPGD, MYOCD, STRA6, TFAP2B
  The morphogenesis process in which the ductus arteriosus changes to no longer permit blood flow after birth. The ductus arteriosus is the shunt between the aorta and the pulmonary artery which allows blood to bypass the fetus' lungs. (Gene Ontology, GO_0097070)
alanine catabolic process: AGXT, AGXT2, DAO, GPT, GPT2
  The chemical reactions and pathways resulting in the breakdown of alanine, 2-aminopropanoic acid. (Gene Ontology, GO_0006524)
resolution of mitotic recombination intermediates: GEN1, XRCC3
  The cleavage and rejoining of intermediates, mitotic recombination to produce two intact molecules in which genetic material has been exchanged. (Gene Ontology, GO_0071140)
meiotic chromosome separation: M1AP
  The process in which chromosomes are physically detached from each other during meiosis. (Gene Ontology, GO_0051307)
regulation of interleukin-12 secretion: FOXP1, LILRB1, TNFRSF9
  Any process that modulates the frequency, rate or extent of interleukin-12 secretion. (Gene Ontology, GO_2001182)
cellular response to peptidoglycan: CAMP, NOD2, RIPK2, TLR2, TREM2
  Any process that results in a change in state or activity of a cell (in terms of movement, secretion, enzyme production, gene expression, etc.) as a result of a peptidoglycan stimulus. Peptidoglycan is a bacterial cell wall macromolecule. (Gene Ontology, GO_0071224)
protein k27-linked ubiquitination: PRKN, RNF6, UBE2D4, UBE2S, UBE2T
  A protein ubiquitination process in which a polymer of ubiquitin, formed by linkages between lysine residues at position 27 of the ubiquitin monomers, is added to a protein. (Gene Ontology, GO_0044314)
cellular response to mycotoxin: CERS1
  Any process that results in a change in state or activity of a cell (in terms of movement, secretion, enzyme production, gene expression, etc.) as a result of a mycotoxin stimulus. A mycotoxin is a toxic chemical substance produced by fungi. (Gene Ontology, GO_0036146)
corticotropin secretion: AQP1, CRHR1
  The regulated release of corticotropin by a cell. Corticotropin hormone is a polypeptide hormone synthesized and secreted from corticotropes in the anterior lobe of the pituitary gland in response to corticotropin-releasing hormone (CRH) released by the hypothalamus. (Gene Ontology, GO_0051458)
germinal center b cell differentiation: ADA, ITFG2
  The process in which a B cell in the spleen acquires the specialized features of a germinal center B cell. Germinal center B cells are rapidly cycling B cells which have downregulated IgD expression and exhibit high levels of binding by peanut agglutinin (PNA). (Gene Ontology, GO_0002314)
b cell cytokine production: HSPD1
  Any process that contributes to cytokine production by a B cell. (Gene Ontology, GO_0002368)
positive regulation of response to food: GHRL, GHSR, NPY, OPRM1
  Any process that activates, maintains, or increases the rate of a response to a food stimulus. (Gene Ontology, GO_0032097)
regulation of spongiotrophoblast cell proliferation: NRK
  Any process that modulates the rate, frequency or extent of spongiotrophoblast cell proliferation. (Gene Ontology, GO_0060721)
positive regulation of saliva secretion: ADRB1, AQP1, TAC1, TAC4, TACR1
  Any process that activates or increases the frequency, rate or extent of the regulated release of saliva. (Gene Ontology, GO_0046878)
adp catabolic process: NUDT9
  The chemical reactions and pathways resulting in the breakdown of ADP, adenosine 5'-diphosphate. (Gene Ontology, GO_0046032)
cellular response to sorbitol: MAP2K4, MAP2K6, MAP2K7
  Any process that results in a change in state or activity of a cell (in terms of movement, secretion, enzyme production, gene expression, etc.) as a result of a sorbitol stimulus. (Gene Ontology, GO_0072709)
interleukin-1 beta secretion: ABCA1, AIM2, F2RL1, NLRC4
  The regulated release of interleukin 1 beta from a cell. (Gene Ontology, GO_0050702)
